# PMC9304422-41698 2022 295 MOESM3 ESM.xlsx-DM monocytes-Genes DMPK

Organism: Homo sapiens
Source: Enrichr library Rummagene kinases
Set type: gene sets mined from supplementary tables of open-access papers
Resource: https://rummagene.com/

Genes (50):
- MTRES1 (mitochondrial transcription rescue factor 1)
- DTNBP1 (dystrobrevin binding protein 1)
- CACNG1 (calcium voltage-gated channel auxiliary subunit gamma 1)
- TERT (telomerase reverse transcriptase)
- PCDHGA2 (protocadherin gamma subfamily A, 2)
- NCAPD3 (non-SMC condensin II complex subunit D3)
- TSSC4 (tumor suppressing subtransferable candidate 4)
- ANKRD17 (ankyrin repeat domain 17)
- WDR90 (WD repeat domain 90)
- TRAPPC9 (trafficking protein particle complex subunit 9)
- CALHM1 (calcium homeostasis modulator 1)
- KDM3A (lysine demethylase 3A)
- TNPO2 (transportin 2)
- ZFR2 (zinc finger RNA binding protein 2)
- VPS26B (VPS26 retromer complex component B)
- VDAC3 (voltage dependent anion channel 3)
- SHISA9 (shisa family member 9)
- SIRT1 (sirtuin 1)
- GPR137C (G protein-coupled receptor 137C)
- ILF3 (interleukin enhancer binding factor 3)
- TRIP13 (thyroid hormone receptor interactor 13)
- NEIL2 (nei like DNA glycosylase 2)
- CNPY1 (canopy FGF signaling regulator 1)
- LYNX1 (Ly6/neurotoxin 1)
- ATP11A (ATPase phospholipid transporting 11A)
- FRYL (FRY like transcription coactivator)
- UBE3D (ubiquitin protein ligase E3D)
- IFT140 (intraflagellar transport 140)
- INPP5A (inositol polyphosphate-5-phosphatase A)
- CDK5R2 (cyclin dependent kinase 5 regulatory subunit 2)
- SH3BP5 (SH3 domain binding protein 5)
- LYNX1-SLURP2 (LYNX1-SLURP2 readthrough)
- DNAJB6 (DnaJ heat shock protein family (Hsp40) member B6)
- UGCG (UDP-glucose ceramide glucosyltransferase)
- RNF213 (ring finger protein 213)
- ARHGEF16 (Rho guanine nucleotide exchange factor 16)
- NHLRC3 (NHL repeat containing 3)
- PLEC (plectin)
- PDZD8 (PDZ domain containing 8)
- JPH3 (junctophilin 3)
- SYNPO (synaptopodin)
- DDX10 (DEAD-box helicase 10)
- LPCAT2 (lysophosphatidylcholine acyltransferase 2)
- H6PD (hexose-6-phosphate dehydrogenase/glucose 1-dehydrogenase)
- GATA5 (GATA binding protein 5)
- NFXL1 (nuclear transcription factor, X-box binding like 1)
- CBS (cystathionine beta-synthase)
- SPTBN1 (spectrin beta, non-erythrocytic 1)
- SIM1 (SIM bHLH transcription factor 1)
- NQO2 (N-ribosyldihydronicotinamide:quinone dehydrogenase 2)

Study: PMC9304422
